Organism: Homo sapiens
Source: ChEA3, GTEx co-expression library
Content: the 300 genes whose expression follows the factor's most closely across GTEx samples

Co-expressed genes (300):
ZNF665, LINC00630, ZNF322, ZNF84, TYW3, PCDHGB3, ZNF639, ZNF699, C11orf58, CDC73, ZNF649, PCDHGA6, ZNF501, ZNF354C, METTL16, ZSCAN23, HDX, GINM1, SP2-AS1, POT1, CFAP97, ZNF790-AS1, FKBP7, ARL13B, STXBP4,
ZNF529-AS1, ZNF283, ZSCAN20, RECQL, CDC27, ZNF578, PCDHGA7, POLK, POLR1F, ZNF773, ZNF528-AS1, ZNF287, PABPC5, PRIMPOL, HMGN4, MAGI2-AS3, PCDHGA5, ZNF568, UGGT2, GNPDA2, EFEMP2, ZNF625, ZNF527, ZC3H7A, PURA,
CLIC4, ZNF136, UTP23, LINC01265, TWSG1, PCDHGA4, TMSB15B, ZNF582, TMEM267, MTX3, ZNF221, PALM2AKAP2, DDX50, YY2, CALU, RO60, PPIL4, CEP89, SYDE1, NSRP1, ERCC6L2, SLC25A32, PCDHGA2, PCDHGB6, ZNF347,
TIGD7, ZNF17, PCNP, DDX18, TSTD3P, SOCS5, LARP7, ERCC8, DEK, ITGB1, FAT4, CCDC122, TAS2R31, POGLUT2, ZNF234, RAB34, SMARCE1, ROCK1, TCF12, ITGAV, DIMT1, ZNF790, ZFP82, TOLLIP, ANAPC10,
MAPK1IP1L, HCG11, PCDHGB7, ZNF850, PCDHGB4, ACOT9, SRSF10, PCDHGB2, SEC14L1P1, DPH6, RBM27, OPN1SW, EDA2R, DNAJC8, ALG10B, ZEB1-AS1, KIF7, RSL24D1, AXL, CHST14, RAB3GAP2, UGDH-AS1, TTF1, SSB, ESYT2,
KIRREL1, PIBF1, KLHL20, ZNF148, ZNF26, ALG11, ZXDA, SOCS4, DUSP12, TAF1A, ARHGAP31-AS1, NME7, EEF1AKMT1, CRTC3, ST7-AS1, DNAJC13, KCTD10, ZNF256, RHBDD1, RFXAP, SLC16A1-AS1, ZNF225, MAP7D3, MBTPS2, TRAM2-AS1,
CRIM1, ZNF45, ZNF660, ZKSCAN8, SLC22A23, ATRX, TAF2, RBMS3, ZNF383, PCDHGA11, ZSCAN12, ESD, GLUD1P3, PHC3, ZNF597, LATS2, NUCKS1, RSF1, ATP13A3, KHDRBS1, ZNF573, WRN, MXRA7, FKBP14, UBE2Q2,
ZNF614, PRXL2C, PITPNB, CWC22, ZNF567-DT, USP46-DT, DOLPP1, TMEM63B, SHPRH, ZC3HAV1L, SPART, WWTR1-AS1, ZNF268, EVC2, ZNF670-ZNF695, LINC01376, AIDA, ZEB1, SEC23A, MKLN1, GAS6-DT, AIMP1, ACVR1, TAF1, ZNHIT6,
ZIK1, SOWAHB, LAMC1, RAB30-DT, ZNF155, FERMT2, GUSBP5, ZZZ3, SNRPB2, DARS1, TMEM263, TRAF3IP2-AS1, GPX8, DUBR, CCDC50, FSTL1, CC2D1A, ZNF32-AS2, ICE1, PIGK, SBDSP1, ZNF286A, CREB3L2, ZNF71, EVC,
TNPO1, PRR16, CEP120, LSM14A, POLR2M, FCF1, EPS8, SLC12A4, SLC27A4, RNASEH1, RBM43, MIB1, ZNF442, TBC1D19, ZNF615, PRRX1, ZNF146, ZNF791, ZNF197, ZNF454, FBXL7, TECR, SRFBP1, TRDMT1, B3GNT9,
RC3H2, WDFY1, ZNF570, MSC-AS1, ZNF572, PRKD1, ARSJ, RASSF7, BRIX1, CCNB1IP1, DTWD1, ZNF260, TCEA1, PTPRG, ZNF561-AS1, BAZ1B, PAXIP1-AS2, TRPC1, NHERF1, BMPR1A, GLT8D2, VGLL3, CASP8AP2, NUDCD1, POGLUT3,
CTF1, CORO2A, ZBTB8A, RFTN1, NOC3L, IL6ST, WDPCP, NAPRT, MAP3K7, KCTD9, ZNF611, GCC2-AS1, MAPK13, KIAA1586, ZNF224, SBF2, ARRDC1, FGF2, LRRC58, KCTD18, IFT52, SSR4P1, CFAP418, NID2, RAP2C-AS1

Transcription factor: ZNF880 (zinc finger protein 880)
